# PD138964

Organism: Homo sapiens
Source: Probes & Drugs

Targets (13):
- ALDH1A1 (aldehyde dehydrogenase 1 family member A1): biochemical pActivity 5.75
- RECQL (RecQ like helicase): biochemical pActivity 4.7
- HPGD (15-hydroxyprostaglandin dehydrogenase): biochemical pActivity 6.0
- MEN1 (menin 1): biochemical pActivity 4.5
- ALOX12 (arachidonate 12-lipoxygenase, 12S type): biochemical pActivity 4.55
- BOTA: covalent
- FBXO3 (F-box protein 3): biochemical pActivity 4.35
- FFP: biochemical pActivity 5.4
- TDP1 (tyrosyl-DNA phosphodiesterase 1): biochemical pActivity 6.05
- RORC (RAR related orphan receptor C): biochemical pActivity 4.7
- FTL (ferritin light chain): biochemical pActivity 4.3
- MAPT (microtubule associated protein tau): biochemical pActivity 4.85
- KMT2A (lysine methyltransferase 2A): biochemical pActivity 4.5
